microRNA set: ZNF69
Species: Homo sapiens
Database: miEAA, NPInter mature

microRNAs (9):
hsa-miR-512-3p, hsa-miR-508-3p, hsa-miR-4252, hsa-miR-125a-3p, hsa-miR-766-3p, hsa-miR-542-3p, hsa-miR-759, hsa-miR-619-3p, hsa-miR-661
